microRNA set: negative regulation of translation in response to endoplasmic reticulum stress (GO:1902010)
Species: Mus musculus
Database: miEAA, GO Annotations indirect mature

microRNAs (9):
mmu-let-7b-5p, mmu-miR-1195, mmu-miR-1199-5p, mmu-miR-139-5p, mmu-miR-1896, mmu-miR-217-5p, mmu-miR-3082-5p, mmu-miR-3089-5p, mmu-miR-5135
